core TFIIH complex portion of holo TFIIH complex
Dictyostelium discoideum, Gene Ontology annotations

The core TFIIH complex when it is part of the general transcription factor TFIIH.

Identifier: GO:0000438
Synonyms: SSL2-core TFIIH complex portion of holo TFIIH complex
Parent terms: is a transcription factor TFIIH core complex; part of transcription factor TFIIH holo complex
Aspect: cellular component
Evidence codes: IBA biological aspect of ancestor

Genes annotated directly (1):
- gtf2h2 (TFIIH subunit): part of, IBA
